Panel: Pulmonary Arterial Hypertension
Organism: Homo sapiens
Source: PanelApp Australia gene panels (green: diagnostic grade; amber: borderline; red: low evidence)
This panel is maintained by the Royal Melbourne Hospital. It is a consensus panel used by VCGS. The content of this panel has been compared against the Genomics England 'Pulmonary Arterial Hypertension' panel, with all discrepancies resolved and reciprocal feedback provided to Genomics England, 27/07/2020. The content of this panel has been aligned with curations by the ClinGen PAH GCEP, PMID 37422716, 07/08/2023.
Parent terms: is a Cardiovascular disorders

Genes on the panel (40):
- ABCC8 (ATP binding cassette subfamily C member 8): green, (monoallelic; Pulmonary arterial hypertension, MONDO:0015924, ABCC8-related)
- ACVRL1 (activin A receptor like type 1): green, (monoallelic; Telangiectasia, hereditary hemorrhagic, type 2 MIM#600376)
- AQP1 (aquaporin 1 (Colton blood group)): green, (monoallelic; Pulmonary arterial hypertension MONDO:0015924, AQP1-related) PMID:22683574 PMID:29650961
- ARHGAP31 (Rho GTPase activating protein 31): green, (monoallelic; Adams-Oliver syndrome 1, MIM#100300) PMID:29924900
- ATP13A3 (ATPase 13A3): green, (both monoallelic and biallelic (but biallelic mutations cause a more severe disease form); Primary pulmonary hypertension 5, MIM#265400) PMID:31798832 PMID:30679663
- BMP10 (bone morphogenetic protein 10): amber, (monoallelic; Pulmonary arterial hypertension MONDO:0015924, BMP10-related) PMID:30578383 PMID:29843651
- BMPR1A (bone morphogenetic protein receptor type 1A): red, (unknown; Pulmonary arterial hypertension MONDO:0015924)
- BMPR1B (bone morphogenetic protein receptor type 1B): red, (monoallelic; Pulmonary arterial hypertension) PMID:22374147
- BMPR2 (bone morphogenetic protein receptor type 2): green, (monoallelic; Pulmonary hypertension, familial primary, 1, with or without HHT MIM#178600; Pulmonary hypertension, primary, fenfluramine or dexfenfluramine-associated MIM#178)
- BRAP (BRCA1 associated protein): red, (monoallelic; Pulmonary arterial hypertension) PMID:30703135
- CAPNS1 (calpain small subunit 1): amber, (biallelic; Hereditary pulmonary arterial hypertension MONDO:0017148, CAPNS1-related) PMID:38230350
- CAV1 (caveolin 1): green, (monoallelic; Pulmonary hypertension, primary, 3 MIM#615343)
- EIF2AK4 (eukaryotic translation initiation factor 2 alpha kinase 4): green, (biallelic; Pulmonary venoocclusive disease 2 MIM#234810)
- ENG (endoglin): green, (monoallelic; Telangiectasia, hereditary hemorrhagic, type 1 MIM#187300; Pulmonary arterial hypertension) PMID:30336550
- FBLN2 (fibulin 2): red, (monoallelic; Pulmonary arterial hypertension MONDO:0015924, FBLN2-related) PMID:33971972
- FLNA (filamin A): green, (x-linked; congenital emphysematous lung disease due to Filamin A loss-of-function variant, MONDO:0800135; Melnick-Needles syndrome, MIM#	309350) PMID:33143682
- FOXF1 (forkhead box F1): green, (monoallelic; Alveolar capillary dysplasia with misalignment of pulmonary veins, MIM# 265380) PMID:23505205 PMID:27071622
- G6PC3 (glucose-6-phosphatase catalytic subunit 3): green, (biallelic; Neutropaenia, severe congenital 4, autosomal recessive, MIM# 612541; MONDO:0012930) PMID:19118303 PMID:20799326
- G6PD (glucose-6-phosphate dehydrogenase): amber, (x-linked; Pulmonary arterial hypertension) PMID:31913656 PMID:30161219
- GDF2 (growth differentiation factor 2): green, (monoallelic; Telangiectasia, hereditary hemorrhagic, type 5 MIM#615506; Pulmonary arterial hypertension) PMID:29650961 PMID:31661308
- GGCX (gamma-glutamyl carboxylase): amber, (monoallelic; pulmonary arterial hypertension MONDO:0015924) PMID:31727138
- HRAS (HRas proto-oncogene, GTPase): green, (monoallelic; Costello syndrome	218040; chILD, pulmonary arterial hypertension) PMID:18039947 PMID:18978662
- KCNK3 (potassium two pore domain channel subfamily K member 3): green, (monoallelic; Pulmonary hypertension, primary, 4 MIM#615344)
- KDR (kinase insert domain receptor): green, (monoallelic; Pulmonary hypertension) PMID:31980491 PMID:29650961
- KLF2 (KLF transcription factor 2): red, (monoallelic; Pulmonary arterial hypertension MONDO:0015924, KLF2-related) PMID:28188237
- KLK1 (kallikrein 1): red, (monoallelic; Pulmonary arterial hypertension MONDO:0015924) PMID:31727138 PMID:17573418
- MUC6 (mucin 6, oligomeric mucus/gel-forming (gene/pseudogene)): red, (monoallelic; Pulmonary arterial hypertension, MONDO:0015924) PMID:30047301
- NF1 (neurofibromin 1): green, (monoallelic; Neurofibromatosis, type 1, MIM# 162200; Diffuse interstitial lung disease) PMID:33446201 PMID:32742882
- NFU1 (NFU1 iron-sulfur cluster scaffold): green, (biallelic; Multiple mitochondrial dysfunctions syndrome 1, OMIM:605711; Pulmonary hypertension in early infancy) PMID:22077971 PMID:25918518
- NOTCH3 (notch receptor 3): red, (monoallelic; Pulmonary arterial hypertension MONDO:0015924, NOTCH3-related) PMID:19855400 PMID:31868216
- PDGFD (platelet derived growth factor D): red, (monoallelic; Pulmonary arterial hypertension MONDO:0015924, PDGFD-related) PMID:33187088 PMID:33971972
- RNF213 (ring finger protein 213): red, (biallelic; Moyamoya disease, MONDO:0016820) PMID:28962888
- SARS2 (seryl-tRNA synthetase 2, mitochondrial): green, (biallelic; Hyperuricemia, pulmonary hypertension, renal failure, and alkalosis, MIM#613845) PMID:24034276 PMID:21255763
- SMAD1 (SMAD family member 1): red, (monoallelic; Pulmonary arterial hypertension MONDO:0015924, SMAD1-related) PMID:21898662 PMID:23478097
- SMAD4 (SMAD family member 4): red, (monoallelic; Pulmonary arterial hypertension MONDO:0015924, SMAD4-related) PMID:21898662
- SMAD9 (SMAD family member 9): green, (monoallelic; Pulmonary hypertension, primary, 2 MIM#615342) PMID:29844917 PMID:21920918
- SOX17 (SRY-box transcription factor 17): green, (monoallelic; Pulmonary hypertension, primary, 7, MIM# 621248) PMID:29650961 PMID:31406341
- TBX4 (T-box transcription factor 4): green, (monoallelic; Ischiocoxopodopatellar syndrome with or without pulmonary arterial hypertension MIM#147891)
- TET2 (tet methylcytosine dioxygenase 2): amber, (monoallelic; Pulmonary arterial hypertension MONDO:0015924, TET2-related) PMID:32192357
- VCP (valosin containing protein): green, (monoallelic; Adams-Oliver syndrome MONDO:0007034, VCP-related) PMID:41979051
